Organism: Homo sapiens
Source: MSigDB 2026.2.Hs, BioCarta pathways

Members (11):
- EPOR (erythropoietin receptor)
- SOD2 (superoxide dismutase 2)
- CDKN1A (cyclin dependent kinase inhibitor 1A)
- GRIN1 (glutamate ionotropic receptor NMDA type subunit 1)
- EPO (erythropoietin)
- NFKBIA (NFKB inhibitor alpha)
- JAK2 (Janus kinase 2)
- RELA (RELA proto-oncogene, NF-kB subunit)
- NFKB1 (nuclear factor kappa B subunit 1)
- ARNT (aryl hydrocarbon receptor nuclear translocator)
- HIF1A (hypoxia inducible factor 1 subunit alpha)

Gene list: BIOCARTA_EPONFKB_PATHWAY
Erythropoietin mediated neuroprotection through NF-kB. Erythropoietin (Epo) is most commonly known as the cytokine secreted by the kidneys that stimulates red blood cell production and is used as a drug for the treatment of anemias. Epo is also secreted in the brain in response to hypoxia, such as ischemic stroke. Epo production in the brain is stimulated by the hypoxia-inducible transcription factor HIF-1. Administration of Epo to the brain in rodents before hypoxic stress or other neuronal stresses is neuroprotective, preventing neuronal apoptosis. The erythropoietin receptor (EpoR) is known to associate with JAK kinases that phosphorylate and activate the STAT family of transcription factors. The neuroprotection by Epo involves cross-talk between Epo receptor and anti-apoptotic pathways through activation of NF-kB by the JAK2 kinase. Epo stimulates JAK2 phosphorylation of I-kB, releasing NF-kB to translocate into the nucleus and activate transcription of neuroprotective genes. Neuroprotective genes activated by NF-kB include the anti-oxidant enzyme manganese superoxide dismutase and calbindin-D(28k). The erythropoietin receptor is also essential for proper brain development in mice. The absence of EpoR causes high levels of neuronal apoptosis in the developing mouse brain, further confirming the important role of Epo as a neuroprotective agent.
